Organism: Mus musculus
Source: miEAA, miRTarBase mature

microRNAs (5):
mmu-miR-329-3p, mmu-miR-3474, mmu-miR-362-3p, mmu-miR-377-3p, mmu-miR-875-5p

microRNA set: Capza1
